Organism: Mus musculus
Source: Rat Genome Database disease ontology annotations
Evidence codes: IEP expression pattern; ISO sequence orthology

Genes annotated directly (8):
- Abca1 (ATP-binding cassette, sub-family A member 1): ISO PMID:24619822
- Nek8 (NIMA (never in mitosis gene a)-related expressed kinase 8): ISO from ClinVar PMID:23418306
- Dnah1 (dynein, axonemal, heavy chain 1): ISO from ClinVar PMID:25741868
- Polg (polymerase (DNA directed), gamma): ISO PMID:15351195
- Rad50 (RAD50 double strand break repair protein): ISO from ClinVar PMID:16385572
- Hmgcr (3-hydroxy-3-methylglutaryl-Coenzyme A reductase): ISO PMID:24619822
- Pex6 (peroxisomal biogenesis factor 6): ISO from ClinVar PMID:19877282
- Fgf10 (fibroblast growth factor 10): treatment, IEP PMID:27679811

Further genes annotated to more specific terms (1):
Foxl2

Disease: premature menopause
An ovarian dysfunction that is the loss of normal ovarian function before age 40.
Identifier: DOID:10787
Synonyms: menopause praecox
Parent terms: is a ovarian dysfunction
Child terms with annotated genes: Blepharophimosis Syndrome Type 1 (1)
